Chronic irritative conjunctivitis
Homo sapiens, Human Phenotype Ontology gene annotations

A chronic irritative conjunctivitis, which commonly presents with general irritation and redness of the eyes, with a burning, dry, or foreign-body sensation of the eyes.

Identifier: HP:0007717
Parent terms: is a Conjunctivitis

Genes with this phenotype in their diseases (11):
- SDR9C7 (short chain dehydrogenase/reductase family 9C member 7): Lamellar ichthyosis (ORPHA:313, occasional)
- ABCA12 (ATP binding cassette subfamily A member 12): Lamellar ichthyosis (ORPHA:313, occasional)
- SULT2B1 (sulfotransferase family 2B member 1): Lamellar ichthyosis (ORPHA:313, occasional)
- CYP4F22 (cytochrome P450 family 4 subfamily F member 22): Lamellar ichthyosis (ORPHA:313, occasional)
- ALOX12B (arachidonate 12-lipoxygenase, 12R type): Lamellar ichthyosis (ORPHA:313, occasional)
- NIPAL4 (NIPA like domain containing 4): Lamellar ichthyosis (ORPHA:313, occasional)
- TP63 (tumor protein p63): Limb-mammary syndrome (ORPHA:69085, occasional)
- ASPRV1 (aspartic peptidase retroviral like 1): Lamellar ichthyosis (ORPHA:313, occasional)
- LIPN (lipase family member N): Lamellar ichthyosis (ORPHA:313, occasional)
- TGM1 (transglutaminase 1): Lamellar ichthyosis (ORPHA:313, occasional)
- ALOXE3 (arachidonate epidermal lipoxygenase 3): Lamellar ichthyosis (ORPHA:313, occasional)
